# Atrophic

Organism: Homo sapiens
Source: DisGeNET, all sources
Class: Pathologic Function

Score 0.3 or more (10):
AHR CLU CYP1A2 IL1RN MAPK3 RPS6KB1 SLC1A1 STAT3 CLN6 TRIM63

Score 0.1 to 0.3 (2):
SMN1 SMN2

Score below 0.1, mostly text-mined (46):
- FAS (Fas cell surface death receptor)
- FASLG (Fas ligand)
- GRN (granulin precursor)
- CFH (complement factor H)
- MIF (macrophage migration inhibitory factor)
- SETX (senataxin)
- AKT1 (AKT serine/threonine kinase 1)
- APOE (apolipoprotein E)
- AQP4 (aquaporin 4)
- BCL2 (BCL2 apoptosis regulator)
- CACNA1A (calcium voltage-gated channel subunit alpha1 A)
- COL2A1 (collagen type II alpha 1 chain)
- DAPK1 (death associated protein kinase 1)
- ATN1 (atrophin 1)
- FOXO1 (forkhead box O1)
- MTOR (mechanistic target of rapamycin kinase)
- GSK3B (glycogen synthase kinase 3 beta)
- GSTP1 (glutathione S-transferase pi 1)
- IFNG (interferon gamma)
- IL2 (interleukin 2)
- LMNA (lamin A/C)
- MAPT (microtubule associated protein tau)
- ATXN3 (ataxin 3)
- MME (membrane metalloendopeptidase)
- MPO (myeloperoxidase)
- MTHFR (methylenetetrahydrofolate reductase)
- HTRA1 (HtrA serine peptidase 1)
- PTGS2 (prostaglandin-endoperoxide synthase 2)
- PTPN11 (protein tyrosine phosphatase non-receptor type 11)
- S100B (S100 calcium binding protein B)
- ATXN1 (ataxin 1)
- SHH (sonic hedgehog signaling molecule)
- SLC9A1 (solute carrier family 9 member A1)
- SOD1 (superoxide dismutase 1)
- TEAD1 (TEA domain transcription factor 1)
- TGFB1 (transforming growth factor beta 1)
- TGM2 (transglutaminase 2)
- TLR3 (toll like receptor 3)
- TLR4 (toll like receptor 4)
- VIM (vimentin)
- PLA2G6 (phospholipase A2 group VI)
- MFN2 (mitofusin 2)
- LRRK2 (leucine rich repeat kinase 2)
- SYT14 (synaptotagmin 14)
- ARMS2 (age-related maculopathy susceptibility 2)
- MIR27A (microRNA 27a)

UMLS: C0333641
